Relations of Homo sapiens STX19 in MSigDB transcription factor motif sets, through Pathway Commons

STX19 has its expression controlled by AR; CEBPD; ELF1; ELK1; ETS1; ETS2; FOXF2; FOXL1; REL; RELA; STAT4; STAT5A; STAT6; TCF3.